Disease: Beck-Fahrner Syndrome
Species: Rattus norvegicus
Database: Rat Genome Database disease ontology annotations
Description: A developmental disorder characterized by global developmental delay with variably impaired intellectual development.
Identifier: DOID:9006264
Synonyms: BEFAHRS; TET3 DEFICIENCY; TET3-RELATED BECK-FAHRNER SYNDROME; TET3-RELATED CONDITION
Parent terms: is a syndrome; is a Developmental Disabilities
Evidence codes: ISO sequence orthology

Genes annotated directly (1):
- Tet3 (tet methylcytosine dioxygenase 3): ISO from OMIM; ISO from ClinVar PMID:19372391
